Organism: Homo sapiens
Source: Harmonizome dataset CTD Gene-Chemical Interactions
Set type: chemical
Association: gene-chemical associations by manual literature curation
Measurement: association by literature curation

Genes (29):
NOS3 LDLR PTGS2 VASP ALAD SOD1 TAS1R2 RXRA MAPK3 CYP1A1 CREB1 PPARA SCARB1 FAS TACR1 GSK3A GNAT3 MAPK1 TAC1 INS SLC2A4 MAPK14 SLC39A4 TAS1R3 RAC1
AGT SLC5A1 CASP3 PRKG1

Gene set: Sucrose
Sucrose is a disaccharide formed by glucose and fructose units joined by an acetal oxygen bridge from hemiacetal of glucose to the hemiketal of the fructose. (Chemical Entities of Biological Interest Ontology, CHEBI_17992)
Link: http://ctdbase.org/detail.go?type=chem&acc=D013395
